Organism: Mus musculus
Source: Enrichr library MGI Mammalian Phenotype 2017
Set type: genes associated with a phenotype

Genes (107):
Abcd2 Adgrg6 Afg3l2 Aga Agrn Als2 Ank2 Arsa Basp1 Cacna1a Cacna2d2 Cd47 Clcn6 Clp1 Cntnap1 Dclk1 Dlg3 Dst Efnb1 Efnb2 Efnb3 Egln3 Eif2b5 Epb41l3 Epha4
Epha7 Ephb1 Ephb2 Ephb3 Erbin Fezf2 Gabbr1 Gal3st1 Galc Gan Gap43 Gars1 Gjb1 Gldn Gpm6b Hapln2 Hgs Hmbs Hspa5 Hspg2 Ighmbp2 Il6 Ireb2 Isl2 Kidins220
Kif2a Klc1 Lepr Lgi4 Lmna Lpin1 Lrrk2 Lrsam1 Man2b1 Map1a Map1b Mid1 Mmp24 Mnx1 Mag Psap Nefh Nefl Nefm Nf2 Nfasc Nr2f1 Nrcam Nrdc Pex10
Pi4k2a Pla2g6 Plec Plp1 Prkab1 Prph Ptpn13 Pura Pmp22 Sbf2 Scn1b Scyl1 Septin7 Sh3tc2 Slc12a6 Slc17a7 Slc9a1 Sox10 Spart Spast Spg7 Sptbn4 Tlr3 Trim2 Trim32
Tyrobp Vcan Vegfa Xk Zbtb18 Zfp106 Zic5

Gene list: MP:0005404 abnormal axon morphology
